GO term: mRNA cleavage stimulating factor complex
Species: Canis lupus familiaris
Database: Gene Ontology annotations
Description: A protein complex required for mRNA cleavage but not for poly(A) addition.
Identifier: GO:0005848
Parent terms: is a mRNA cleavage factor complex
Aspect: cellular component
Evidence codes: IBA biological aspect of ancestor; IEA electronic annotation

Genes annotated directly (2):
- CSTF1 (cleavage stimulation factor subunit 1): part of, IEA; IBA
- CSTF3 (cleavage stimulation factor subunit 3): part of, IBA; IEA
